PMC2862089__F1
Homo sapiens, Harmonizome dataset PFOCR Pathway Figure Associations 2023

Signal transduction pathways and crosstalk activated by insulin/IGF-1 receptor and GPCR systems (Pathway Figure Optical Character Recognition, )

Study: PMC2862089
Link: https://pfocr.wikipathways.org/figures/PMC2862089__F1.html
Set type: pathway

Genes (9):
IRS1, RICTOR, RIN1, MTOR, PDK1, TSC1, TSC2, IRS2, RHEB
